Gene list: PMC4330385-supp Gkv024 nar-03005-x-2014-File010.pdf-49-LCORL LCORL
Species: Homo sapiens
Database: Enrichr library Rummagene transcription factors
Study: PMC4330385
Set type: gene sets mined from supplementary tables of open-access papers
Resource: https://rummagene.com/

Genes (22):
CORIN ANXA3 PDS5A SLC10A6 APBB2 LCORL GC SRP72 COQ2 ATP8A1 CENPC ADGRL3 ARL9 TECRL TMEM165 AFP ABRAXAS1 FRYL LNX1 BTC FRAS1 AMTN
